Organism: Homo sapiens
Source: Harmonizome dataset Pathway Commons Protein-Protein Interactions
Set type: interacting protein
Association: protein-protein associations from low-throughput or high-throughput protein-protein interaction data
Measurement: association by data aggregation

Genes (1217):
AARS1, ABCD1, ABCE1, ABR, ACAP2, ACAT1, ACLY, ACO2, ACOT11, ACOT8, ACP1, ACSM3, ACTC1, ACTG1, ACTG2, ACTN1, ACTN2, ACTN3, ACTN4, ACTR2, ACTR3, ADAM10, ADAMTSL4, ADK, ADRA1D,
ADRM1, AFDN, AFG3L2, AGFG1, AGK, AGPAT5, AHCY, AHNAK, AIDA, AIMP1, AIMP2, AK2, AKR7A2, AKT1S1, ALAD, ALDH18A1, ALDH1L2, ALDH2, AMFR, ANKHD1, ANKRD11, ANKRD17, ANXA1, ANXA11, ANXA2,
ANXA3, ANXA4, ANXA5, ANXA6, ANXA7, ANXA9, AP1B1, AP1G1, AP1M2, AP2A1, AP2B1, AP2M1, AP2S1, AP3B1, AP3D1, APEH, APOE, APRT, ARAP1, ARCN1, ARF1, ARF4, ARF5, ARHGAP35, ARHGAP4,
ARHGAP8, ARHGEF10L, ARHGEF2, ARHGEF7, ARL1, ARL2, ARL6IP1, ARL8A, ARPC3, ARPC4, ASAH1, ASB11, ASNS, ASPSCR1, ATAD1, ATAD3A, ATAD3C, ATG5, ATG7, ATL3, ATM, ATP1A1, ATP1A2, ATP1A3, ATP1A4,
ATP2A1, ATP2A2, ATP2A3, ATP2B1, ATP2B2, ATP2B3, ATP2B4, ATP4A, ATP5F1A, ATP5F1B, ATP5ME, ATP5PO, ATP6V0C, ATP6V0D1, ATP6V1A, ATP6V1B2, ATP6V1C1, ATP6V1C2, ATP6V1D, ATP6V1E1, ATP6V1G1, ATP6V1H, ATXN10, ATXN2L, BABAM2,
BAG6, BAZ1A, BAZ1B, BCAP29, BCAP31, BCCIP, BET1, BIN1, BLOC1S5, BLOC1S6, BLVRB, BOLA2, BUB3, BYSL, BZW2, CAB39, CACYBP, CAD, CADPS2, CALR, CAMK2D, CAND1, CANX, CAP1, CAPN1,
CAPN2, CAPNS1, CAPRIN1, CAPZA1, CAPZB, CARD9, CARS1, CASK, CAT, CBL, CBX3, CCAR1, CCDC50, CCND1, CCT2, CCT3, CCT4, CCT5, CCT6A, CCT7, CCT8, CD2AP, CDC37, CDC42, CDC42BPB,
CDC5L, CDIPT, CDK1, CDK4, CDK5, CENPV, CFL1, CFTR, CHCHD3, CHCHD6, CHD3, CHD4, CHI3L1, CHMP1A, CHMP1B, CHMP2A, CHMP4B, CHMP5, CHP1, CIRBP, CISD2, CKAP4, CKAP5, CLGN, CLIC1,
CLTA, CLTC, CNBP, CNN2, CNOT1, CNOT10, CNOT11, CNOT3, CNPY3, COASY, COG3, COG4, COLGALT1, COMMD3, COPA, COPB1, COPB2, COPE, COPG1, COPG2, COPZ1, CORO1C, CORO7, CPNE1, CPNE3,
CPSF6, CPSF7, CPT1A, CRKL, CSDE1, CSE1L, CSNK1A1, CSNK2A2, CSNK2B, CSTF3, CTNNB1, CTNND1, CTPS1, CTPS2, CTSD, CTSH, CUL4A, CUL4B, CYCS, CYFIP1, CYFIP2, CYRIA, CYRIB, DARS1, DAZAP1,
DBN1, DCTN2, DCTN3, DDB1, DDOST, DDX1, DDX17, DDX18, DDX21, DDX39B, DDX3X, DDX42, DDX5, DDX6, DECR1, DGKK, DGKQ, DHCR24, DHCR7, DHX15, DHX16, DHX30, DHX9, DIAPH1, DIDO1,
DIMT1, DLST, DNAJA1, DNAJA2, DNAJC7, DNAJC9, DNM1, DNM1L, DNM2, DNM3, DNMBP, DNMT1, DOCK1, DOCK5, DOCK6, DOCK8, DPYSL2, DRG1, DST, DUSP3, DYNC1H1, DYNC1I2, DYNC1LI2, E2F1, EBNA1BP2,
ECSIT, EDC4, EEF1B2, EEF1D, EEF1E1, EEF1G, EEF2, EFTUD2, EHD1, EHD4, EIF2B1, EIF2B2, EIF2B3, EIF2B4, EIF2B5, EIF2D, EIF2S1, EIF3A, EIF3B, EIF3C, EIF3D, EIF3E, EIF3F, EIF3H, EIF3I,
EIF3K, EIF3L, EIF4A1, EIF4A2, EIF4A3, EIF4E, EIF4G1, EIF4G2, EIF4G3, EIF4H, ELAVL1, ELMO2, ELMO3, EMD, ENO1, EPB41L2, EPHA2, EPN1, EPRS1, EPS15, EPS15L1, EPS8, EPS8L2, EPS8L3, ERGIC1,
ERGIC3, ERLIN2, ESD, ESYT1, ESYT2, ETF1, EXOC1, EXOC2, EXOC3, EXOC4, EXOC5, EXOC6, EXOC7, EXOC8, FAF2, FAR1, FARSB, FASN, FBL, FBXO6, FDFT1, FERMT3, FGD4, FKBP4, FKBP8,
FLNA, FLNB, FLNC, FLOT1, FNBP1L, FRMPD3, FSCN1, FUBP1, FUBP3, FUS, G3BP1, GAA, GALK1, GANAB, GAPDH, GARS1, GART, GBF1, GCN1, GDI2, GFPT1, GFPT2, GIGYF2, GLRX3, GLYR1,
GMPS, GNA11, GNA12, GNA13, GNAI1, GNAI2, GNAI3, GNAL, GNAO1, GNAS, GNAT3, GNB1, GNB1L, GOLGA7, GOLIM4, GOLPH3, GOPC, GOSR1, GOSR2, GP1BB, GPRC5A, GRB2, GRIPAP1, GRK2, GRK3,
GSK3B, GSTK1, GSTP1, GTF2B, H1-10, H1-4, H1-5, H2BC13, H3-4, H4C6, HADHA, HADHB, HARS1, HAT1, HBA2, HBE1, HBG1, HBG2, HBZ, HCFC1, HEATR1, HEATR3, HGS, HIP1, HIP1R,
HK2, HLA-C, HMGA1, HMGB1, HMGB2, HNF4A, HNRNPA0, HNRNPA1, HNRNPA2B1, HNRNPA3, HNRNPAB, HNRNPC, HNRNPD, HNRNPDL, HNRNPF, HNRNPH1, HNRNPH3, HNRNPK, HNRNPL, HNRNPM, HNRNPR, HNRNPU, HOOK1, HP1BP3, HSD17B10,
HSP90AA1, HSP90AA2P, HSP90AA4P, HSP90AB1, HSP90AB2P, HSP90AB4P, HSP90B1, HSPA1B, HSPA5, HSPA8, HSPA9, HSPB1, HSPD1, HSPE1, HTT, IARS1, IDH1, IDH2, IGF2BP1, IGF2BP2, IGF2R, IGHG1, IKBIP, IKBKB, IKBKG,
ILF2, ILF3, ILKAP, IMMT, IMPDH2, INPPL1, INSIG1, IPCEF1, IPO5, IPO7, IPO8, IPO9, IQGAP1, IQGAP2, IQGAP3, IST1, ITGA4, ITGA5, ITGB1, ITGB2, ITPR1, ITSN2, JAK1, KARS1, KCTD12,
KHSRP, KIDINS220, KIF1A, KIF20B, KIF2A, KIF2C, KIF4A, KIF5A, KIF5B, KIF5C, KIFC1, KLC1, KLC2, KLC4, KPNA2, KPNB1, KRT1, KRT10, KRT16, KRT18, KRT19, KRT2, KRT6A, KRT8, KTN1,
LAMP1, LANCL1, LARP1, LARS1, LCP1, LDHA, LDHB, LGALS1, LGMN, LGR5, LIN7C, LMAN2, LMNA, LMNB1, LMO7, LONP1, LPCAT1, LPCAT2, LRCH4, LRP10, LRPPRC, LRRC59, LRRC8C, LSM3, LYPLA1,
M6PR, MACF1, MACROD1, MACROH2A1, MAD2L1, MAP2K3, MAP2K4, MAP4, MAPK1, MAPK14, MAPK3, MAPK7, MAPK8, MAPK8IP3, MAPKAPK3, MAPRE1, MARK2, MARS1, MATR3, MAX, MBNL1, MCM2, MCM3, MCM4, MCM5,
MCM6, MCM7, MDH2, MDN1, MEMO1, MIF, MOGS, MOSPD2, MRPL19, MRPS23, MRTO4, MSH2, MSN, MTA2, MTHFD1, MTOR, MTREX, MVP, MYBBP1A, MYC, MYH10, MYH9, MYL4, MYL6, MYO18A,
MYO1E, MYO1F, MYO7B, MYOF, NAA15, NAA38, NACA, NAPA, NAPG, NAT10, NCAPG, NCKAP1L, NCSTN, NDUFA12, NDUFA2, NDUFS1, NDUFS3, NEK9, NIBAN1, NIBAN2, NOMO1, NONO, NOP56, NPM1, NQO1,
NRAS, NRBP1, NRDC, NRF1, NSF, NSMCE3, NSUN2, NTPCR, NUCLEOLIN, NUDC, NUDT21, NUP155, NUP188, NUP205, NUP210, NUP214, NUP50, NUP93, OGDH, OGDHL, OLA1, OPLAH, OSBP, OSBPL10, OTULINL,
PABPC1, PABPC3, PABPC4, PAFAH1B3, PAICS, PARP1, PCBP1, PCBP2, PCM1, PCMT1, PDCD10, PDCD4, PDCD6, PDCD6IP, PDHA1, PDHB, PDIA6, PDS5A, PDS5B, PES1, PFDN2, PFKL, PFKP, PFN1, PGAM5,
PHB1, PHB2, PHF5A, PHGDH, PI4KA, PICALM, PIK3C2B, PIK3R1, PIK3R2, PIN1, PITPNA, PITPNB, PKM, PKN2, PLA2G4A, PLA2G4B, PLAA, PLEC, PLEK2, PLEKHA2, PLEKHA5, PLEKHA7, PLEKHF2, PLEKHG3, PLEKHH1,
PLIN3, PLOD1, PLS1, PLS3, PMVK, PNP, POLD1, PPA1, PPA2, PPIA, PPID, PPIH, PPIL1, PPM1A, PPP1CA, PPP1CB, PPP1CC, PPP1R7, PPP1R9B, PPP2CA, PPP2CB, PPP2R1A, PPP2R2A, PPP4R3A, PPP5C,
PPT1, PRAF2, PRDX2, PRDX3, PRDX6, PRKAB1, PRKACA, PRKACB, PRKAG1, PRKAR2A, PRKCD, PRKDC, PRMT1, PRMT5, PRPF3, PRPF8, PRR4, PRRC2C, PSEN1, PSMA1, PSMA3, PSMA4, PSMA5, PSMA6, PSMA7,
PSMB1, PSMB2, PSMB6, PSMC3, PSMC4, PSMC5, PSMC6, PSMD1, PSMD11, PSMD12, PSMD13, PSMD14, PSMD2, PSMD3, PSMD6, PSMD7, PSMD9, PSME3, PTBP1, PTGES3, PTK2, PTK2B, PTP4A1, PTPN1, PTPN11,
PTPN23, PUM1, PYCR1, QARS, QKI, RAB10, RAB11B, RAB13, RAB14, RAB17, RAB18, RAB19, RAB1A, RAB21, RAB23, RAB2A, RAB33B, RAB35, RAB3GAP1, RAB43, RAB5A, RAB5B, RAB5C, RAB6A, RAB7A,
RAB8A, RAB9A, RABAC1, RABEP1, RABL3, RABL6, RAC1, RAC2, RACGAP1, RACK1, RALA, RALB, RALY, RAN, RANBP1, RANBP17, RANGAP1, RAP1A, RAP1B, RAP1GDS1, RAP2B, RAPGEF4, RARS1, RASL11A, RAVER1,
RBBP4, RBM14, RBM3, RBM4, RBMX, RBX1, RCC1, RCC2, RFC4, RHEB, RHOA, RHOT1, RHOT2, RIF1, RIMS1, RINT1, RMND1, RNF139, RNH1, RNPEP, RPA1, RPL10, RPL10A, RPL11, RPL12,
RPL13, RPL13A, RPL14, RPL15, RPL17, RPL18, RPL18A, RPL19, RPL21, RPL22, RPL23A, RPL26, RPL27A, RPL28, RPL3, RPL30, RPL31, RPL32, RPL35, RPL36, RPL38, RPL4, RPL5, RPL6, RPL7,
RPL7A, RPL8, RPLP0, RPS10, RPS11, RPS13, RPS14, RPS15A, RPS16, RPS18, RPS19, RPS2, RPS20, RPS21, RPS23, RPS24, RPS25, RPS26, RPS27, RPS28, RPS3, RPS3A, RPS4X, RPS5, RPS6,
RPS6KA1, RPS6KA2, RPS6KA3, RPS6KA5, RPS7, RPS8, RPS9, RPSA, RRAS2, RRM1, RSF1, RSL1D1, RSU1, RTN3, RUVBL2, S100A7, S100A8, SACM1L, SAR1A, SAR1B, SARS1, SART3, SCAMP1, SCAMP2, SCAMP3,
SCAP, SCARB2, SCCPDH, SCFD1, SCFD2, SCP2, SCRIB, SCYL1, SDCBP, SDF4, SDHA, SDHB, SEC22B, SEC23A, SEC23B, SEC24C, SEC31A, SEC61A1, SEC61B, SEC63, SEL1L, SEPTIN10, SEPTIN11, SEPTIN14, SEPTIN2,
SEPTIN7, SEPTIN8, SEPTIN9, SERPINB8, SERPINH1, SF1, SF3A1, SF3B3, SFPQ, SFT2D3, SFXN3, SGK3, SH3BP1, SHB, SIGMAR1, SKP1, SLC1A5, SLC25A12, SLC25A13, SLC25A24, SLC25A33, SLC25A5, SLC2A1, SLC30A9, SLC3A2,
SLC7A5, SLIRP, SMAD2, SMAD4, SMARCA4, SMARCA5, SMARCB1, SMC1A, SMC2, SMC3, SMC4, SMCHD1, SNAP23, SND1, SNF8, SNPH, SNRNP200, SNRNP70, SNRPA1, SNRPD1, SNRPD2, SNRPD3, SNRPF, SNU13, SNX1,
SNX12, SNX13, SNX14, SNX2, SNX3, SNX4, SNX5, SPECC1L, SPTBN1, SQOR, SRM, SRP14, SRP9, SRPRA, SRSF1, SRSF6, SRSF9, SSR3, SSRP1, STAG1, STAM, STAMBPL1, STARD10, STARD5, STAT1,
STAT3, STAT5B, STEAP3, STMN1, STOM, STOML2, STON2, STX12, STX16, STX17, STX18, STX3, STX4, STX5, STXBP2, STXBP3, SUMO2, SUN2, SURF4, SUZ12, SWAP70, SYK, SYNCRIP, SYNE2, SYNJ2BP,
SYVN1, TAF1, TAGLN2, TAP1, TAP2, TARDBP, TARS1, TBC1D15, TBC1D4, TCERG1, TCP1, TEC, TECR, TFAM, TFRC, TIA1, TIAL1, TIMM50, TJP1, TJP2, TLN1, TLN2, TM9SF1, TMED10, TMPO,
TNFAIP8, TNPO1, TNPO2, TOM1, TOMM34, TOP1, TOP2A, TP53BP2, TPP1, TPX2, TRAF6, TRAP1, TRAPPC3, TRAPPC4, TRIM24, TRIM28, TRIP13, TRRAP, TTC9C, TTLL12, TUBAL3, TUBB, TUBB1, TUBB3, TUBB4A,
TUBB4B, TUBB6, TUBB8, TUFM, TXLNA, TXLNG, TXN, U2AF2, UBA1, UBA7, UBAP2L, UBC, UBE2M, UBE2NL, UBE3C, UBL5, UBR4, UCHL3, UCK2, UHRF1, ULK3, UNC93B1, UPF1, UQCRC2, URGCP,
USE1, USH1C, USP15, USP8, USP9X, UTP18, VAC14, VAMP3, VAMP7, VAMP8, VAPA, VAPB, VARS1, VASP, VAV2, VCAM1, VCL, VCP, VDAC1, VDAC2, VIM, VIPAS39, VPS16, VPS18, VPS25,
VPS26A, VPS28, VPS29, VPS33A, VPS33B, VPS35, VPS36, VPS37B, VPS4A, VPS4B, VPS51, VTA1, VTI1A, WASF2, WASHC2A, WASHC5, WASL, WDR36, WDR77, XPO1, XPO4, XPO5, XPO7, XPOT, XRCC4,
XRCC5, XRCC6, YARS1, YBX1, YES1, YTHDF2, YWHAB, YWHAE, YWHAG, YWHAZ, ZFPL1, ZFYVE1, ZMPSTE24, ZW10, ZWILCH, ZWINT, ZYX

Gene list: ERLIN1
ER lipid raft associated 1.  (NCBI Entrez Gene Database, 10613)
Link: http://www.ncbi.nlm.nih.gov/gene/10613
